Organism: Homo sapiens
Source: Enrichr library lncHUB lncRNA Co-Expression
Set type: genes whose expression correlates most with the named gene across public RNA-seq samples
Resource: https://amp.pharm.mssm.edu/lnchub/

Genes (100):
- ABHD8 (abhydrolase domain containing 8)
- AGBL5 (AGBL carboxypeptidase 5)
- AIF1L (allograft inflammatory factor 1 like)
- ARL2 (ARF like GTPase 2)
- ARL2-SNX15 (ARL2-SNX15 readthrough (NMD candidate))
- ATP5PF (ATP synthase peripheral stalk subunit F6)
- ATP6V0C (ATPase H+ transporting V0 subunit c)
- ATP6V1B1 (ATPase H+ transporting V1 subunit B1)
- BCAM (basal cell adhesion molecule (Lutheran blood group))
- C1GALT1C1L (C1GALT1 specific chaperone 1 like)
- CASR (calcium sensing receptor)
- CCDC181 (coiled-coil domain containing 181)
- CCDC8 (coiled-coil domain containing 8 subunit of 3M complex)
- CDH16 (cadherin 16)
- CDR2L (cerebellar degeneration related protein 2 like)
- CLCNKA (chloride voltage-gated channel Ka)
- CLDN19 (claudin 19)
- COX5B (cytochrome c oxidase subunit 5B)
- COX8A (cytochrome c oxidase subunit 8A)
- CTXN1 (cortexin 1)
- CXXC5 (CXXC finger protein 5)
- CYSTM1 (cysteine rich transmembrane module containing 1)
- DNAJC19 (DnaJ heat shock protein family (Hsp40) member C19)
- DOK5 (docking protein 5)
- DYRK1B (dual specificity tyrosine phosphorylation regulated kinase 1B)
- DZIP1 (DAZ interacting zinc finger protein 1)
- EGF (epidermal growth factor)
- EIF1B (eukaryotic translation initiation factor 1B)
- EMX2 (empty spiracles homeobox 2)
- ERF (ETS2 repressor factor)
- ESRRB (estrogen related receptor beta)
- ESRRG (estrogen related receptor gamma)
- FAM171A2 (family with sequence similarity 171 member A2)
- FBXO21 (F-box protein 21)
- FIGNL2 (fidgetin like 2)
- FOXO6 (forkhead box O6)
- FUZ (fuzzy planar cell polarity protein)
- GARIN5A (golgi associated RAB2 interactor 5A)
- HIGD2A (HIG1 hypoxia inducible domain family member 2A)
- HOXB2 (homeobox B2)
- HOXC4 (homeobox C4)
- HOXC5 (homeobox C5)
- HOXC6 (homeobox C6)
- HOXC9 (homeobox C9)
- HOXD3 (homeobox D3)
- HOXD4 (homeobox D4)
- HOXD8 (homeobox D8)
- IRF2BPL (interferon regulatory factor 2 binding protein like)
- KCNJ1 (potassium inwardly rectifying channel subfamily J member 1)
- KCNK15 (potassium two pore domain channel subfamily K member 15)
- KLHL14 (kelch like family member 14)
- LHX1 (LIM homeobox 1)
- LIPT2 (lipoyl(octanoyl) transferase 2)
- LYPD1 (LY6/PLAUR domain containing 1)
- LZTS3 (leucine zipper tumor suppressor family member 3)
- MED25 (mediator complex subunit 25)
- MEIS1 (Meis homeobox 1)
- MRPL33 (mitochondrial ribosomal protein L33)
- MRPL34 (mitochondrial ribosomal protein L34)
- MYL6B (myosin light chain 6B)
- NBDY (negative regulator of P-body association)
- NPR1 (natriuretic peptide receptor 1)
- NR2F6 (nuclear receptor subfamily 2 group F member 6)
- NRSN2 (neurensin 2)
- OST4 (oligosaccharyltransferase complex subunit 4, non-catalytic)
- PCDHB1 (protocadherin beta 1)
- PRAF2 (PRA1 domain family member 2)
- PTGER3 (prostaglandin E receptor 3)
- RAI2 (retinoic acid induced 2)
- RBM38 (RNA binding motif protein 38)
- REC8 (REC8 meiotic cohesin complex component)
- RFX1 (regulatory factor X1)
- RNF150 (ring finger protein 150)
- RNF5 (ring finger protein 5)
- SIMC1 (SUMO interacting motifs containing 1)
- SLC12A1 (solute carrier family 12 member 1)
- SLC39A13 (solute carrier family 39 member 13)
- SLC60A1 (solute carrier family 60 member 1)
- SLC9A4 (solute carrier family 9 member A4)
- SMUG1 (single-strand-selective monofunctional uracil-DNA glycosylase 1)
- SNRNP27 (small nuclear ribonucleoprotein U4/U6.U5 subunit 27)
- SOX12 (SRY-box transcription factor 12)
- SSBP3 (single stranded DNA binding protein 3)
- TMEM72 (transmembrane protein 72)
- TRAM1L1 (translocation associated membrane protein 1 like 1)
- TRNP1 (TMF1 regulated nuclear protein 1)
- UMOD (uromodulin)
- VPS37D (VPS37D subunit of ESCRT-I)
- WDR45 (WD repeat domain 45)
- WT1 (WT1 transcription factor)
- ZBTB46 (zinc finger and BTB domain containing 46)
- ZCCHC3 (zinc finger CCHC-type containing 3)
- ZCRB1 (zinc finger CCHC-type and RNA binding motif containing 1)
- ZFHX2 (zinc finger homeobox 2)
- ZFP92 (ZFP92 zinc finger protein)
- ZNF467 (zinc finger protein 467)
- ZNF503 (zinc finger protein 503)
- ZNF579 (zinc finger protein 579)
- ZNF580 (zinc finger protein 580)
- ZNF618 (zinc finger protein 618)

Set: LINC02381
